palmitoyltransferase activity (GO:0016409)
Caenorhabditis elegans, WormEnrichr library GO Molecular Function 2018

Set type: genes annotated to a Gene Ontology molecular function

Genes (15):
- dhhc-12 (Palmitoyltransferase)
- spe-10 (Palmitoyltransferase spe-10)
- dhhc-11 (Palmitoyltransferase)
- ykt-6 (synaptobrevin family protein)
- dhhc-2 (Palmitoyltransferase)
- dhhc-9 (Palmitoyltransferase)
- dhhc-7 (Palmitoyltransferase)
- dhhc-1 (Palmitoyltransferase)
- dhhc-3 (Palmitoyltransferase)
- dhhc-6 (Palmitoyltransferase)
- dhhc-4 (DHHC-types zinc finger protein;Palmitoyltransferase;Zinc finger DHHC domain-containing protein 4)
- Y57G11C.33 (Ras modification protein ERF4)
- dhhc-8 (Palmitoyltransferase)
- spe-21 (Palmitoyltransferase)
- dhhc-10 (Palmitoyltransferase)
